Pneumocystis Jiroveci Pneumonia
Homo sapiens, Harmonizome dataset DisGeNET Gene-Disease Associations

Link: https://www.disgenet.org/browser/0/1/0/C1535939
Set type: disease
Association: gene-disease associations curated from genetic association studies
Measurement: genetic association by data aggregation from genome-wide association and other genetic association studies

Genes (173):
COX8A, ROR2, CTHRC1, MAPK1, SLC9A6, RELA, CLEC6A, GSC, C3, CLEC7A, DAAM1, STAT3, APOBEC3F, CBLIF, PAK1, RECQL4, BECN1, CTNNB1, KIT, IL2RA, DHPS, HSPA4, PLEKHA4, CXCL9, CXCR4,
FSCN1, CSF2, SCRIB, CELSR2, ATP6AP2, BTBD8, HSPA5, TP53, NTS, MAX, CEL, GNA12, PKHD1, BTK, G6PD, MBL2, PRICKLE1, CDKN1C, DHFR, POLG2, MAP3K7, FOXA2, MDM2, NLRP3, CABIN1,
NFKB1, PRCP, TNF, CXCR6, WNT4, WNT11, IL10, XYLT2, GORASP1, PKN1, CRP, SEC24B, CCR5, CXCL10, TP63, ALB, APP, CLEC4E, SMURF1, RHOA, ARTN, EMP1, REN, STS, PSMD12,
RAC1, HOXD13, RORC, WIPF2, BMP1, SFTPB, SFTPD, CD40LG, ARHGEF2, CD40, NOTCH1, SFTPA2, CDK1, IL9, IL13, PTK7, MRC1, PSMD7, TNFRSF13C, FLT1, EBNA1BP2, WNT5A, POLD1, STAT6, ARHGEF7,
RORA, PYCARD, MUC5AC, MAT1A, ACAT1, FOS, SYT1, UAP1, AZIN1, ERG, RABEPK, TGFB1, ACTB, DVL3, IL6, DAAM2, VANGL2, SOD1, ARMH1, LAMC2, TES, LANCL1, PGPEP1, SFTPA1, DKK1,
ANXA6, FAS, RPSA, WNK1, PARP9, SLC27A5, NR6A1, IL2, ATMIN, STATH, AGRP, TNFRSF8, IL1B, MPP1, SOCS1, COL1A1, HLA-DQB1, MTOR, CXCL11, NEK2, IL4, P4HB, NOS2, CCRL2, WDHD1,
MT-CYB, UBASH3B, MUC5B, S100B, ENPP1, OFD1, LURAP1, FZD6, GPX1, ASCC1, LOC101929726, CXCL8, ALKBH3, RAG2, PTH, GAD1, LRRFIP1, CORO1A, CDC42, CELSR1, TNFRSF1A, PIK3R3, SCGB1A1
